Organism: Caenorhabditis elegans
Source: Gene Ontology annotations
Aspect: biological process
Evidence codes: IEA electronic annotation

Genes annotated directly (1):
- tir-1 (ADP-ribosyl cyclase/cyclic ADP-ribose hydrolase;NAD(+) hydrolase tir-1;Sterile alpha and TIR motif-containing protein 1): involved in, IEA

GO term: negative regulation of MyD88-independent toll-like receptor signaling pathway
Any process that stops, prevents, or reduces the frequency, rate, or extent of MyD88-independent toll-like receptor signaling pathway.
Identifier: GO:0034128
Synonyms: negative regulation of MyD88-independent TLR signaling pathway; negative regulation of MyD88-independent toll-like receptor signalling pathway
Parent terms: is a negative regulation of toll-like receptor signaling pathway; is a regulation of MyD88-independent toll-like receptor signaling pathway
Regulates: negatively regulates MyD88-independent toll-like receptor signaling pathway
